Curated Gene Ontology annotations of one organism
Evidence codes: IDA direct assay; ISS sequence or structural similarity

beta-N-acetylglucosaminylglycopeptide beta-1,4-galactosyltransferase activity (molecular function, GO:0003831)
- wfeD (UDP-Gal:alpha-D-GlcNAc-diphosphoundecaprenol beta-1,4-galactosyltransferase): enables, IDA PMID:21057010

hexosyltransferase activity (molecular function, GO:0016758)
- wfeD: enables, IDA PMID:21057010

phosphogluconate dehydrogenase (decarboxylating) activity (molecular function, GO:0004616)
- gnd (6-phosphogluconate dehydrogenase, decarboxylating): enables, ISS

protein-cysteine methyltransferase activity (molecular function, GO:0106363)
- ospZ (Cysteine S-methyltransferase OspZ): enables, ISS

extracellular region (cellular component, GO:0005576)
- ospZ: located in, ISS

host cell cytoplasm (cellular component, GO:0030430)
- ospZ: located in, ISS

host cell nucleus (cellular component, GO:0042025)
- ospZ: located in, ISS

O antigen biosynthetic process (biological process, GO:0009243)
- wfeD: involved in, IDA PMID:21057010

pentose-phosphate shunt (biological process, GO:0006098)
- gnd: involved in, ISS

symbiont-mediated suppression of host NF-kappaB cascade (biological process, GO:0085034)
- ospZ: involved in, IDA PMID:20485572

Organism: Shigella boydii
